Organism: Xenopus tropicalis
Source: Gene Ontology annotations
Aspect: cellular component
Evidence codes: IBA biological aspect of ancestor; IEA electronic annotation

Genes annotated directly (3):
- dct (dopachrome tautomerase): located in, IEA | is active in, IBA
- mreg (melanoregulin): located in, IEA | is active in, IBA
- tyr (tyrosinase): located in, IEA | is active in, IBA

Genes annotated directly: located in, IEA (23):
anxa6 atp6v0a1 atp6v1b2 calu cd63 cnp dnajc5 gsn itgb1 LOC100492396 mlana mmp14 ncstn pdia3 pdia4 ppib rab35 rab35l sec22b slc1a4 slc1a5 slc24a5 tfrc

Genes annotated directly: is active in, IBA (4):
- tyrp1 (tyrosinase-related protein 1)
- LOC100486242 (tyrosinase-like)
- LOC100492641 (tyrosinase-like)
- pmel (premelanosome protein)

Further genes annotated to more specific terms (8):
- gpr143l (G protein-coupled receptor 143 like)
- oca2 (oculocutaneous albinism II)
- LOC100144286
- abcb6 (ATP binding cassette subfamily B member 6 (LAN blood group))
- canx (calnexin)
- gpr143 (G protein-coupled receptor 143)
- dtnbp1 (dystrobrevin binding protein 1)
- slc45a2 (solute carrier family 45 member 2)

GO term: melanosome
A tissue-specific, membrane-bounded cytoplasmic organelle within which melanin pigments are synthesized and stored. Melanosomes are synthesized in melanocyte cells.
Identifier: GO:0042470
Parent terms: is a pigment granule
Child terms with annotated genes: melanosome membrane (14)
